Organism: Drosophila melanogaster
Source: Alliance of Genome Resources curated wild-type expression

Genes expressed here (2):
- ort (ora transientless): (adult stage, in situ reporter) PMID:18632929
- ChAT (Choline acetyltransferase): (adult stage, immunohistochemistry) PMID:10441750

Structure: medulla layer M5
Fifth most lateral layer of the medulla. It is defined by the lamina neuron L1's proximal arborization and contains the proximal lamina neuron L5 terminal (Fischbach and Dittrich, 1989).
Identifier: FBbt:00003754
Synonyms: medulla layer 5; proximal L1 layer; stratum M5
Parent terms: is a medulla layer; part of outer medulla
